Set: damage
Species: Homo sapiens
Database: Harmonizome dataset Phosphosite Textmining Biological Term Annotations
Set type: biological term
Association: protein-biological term associations by occurrence of biological term in abstracts of publications describing phosphosite on protein
Measurement: association by text-mining

Genes (343):
EEF2K, IKBKG, RPA2, PTPN11, SMAD2, C1QBP, CHMP4C, E2F3, KIF11, NR1H2, JUND, CDKN1A, PPP1CC, MLH1, MORC2, NEFL, RAD50, PLCG1, USP7, PARP1, MCL1, EIF4EBP1, VHL, DNM1L, SMC1A,
TOPBP1, CDT1, CNN3, ZBTB17, YWHAG, EXO1, USF1, MTOR, LATS2, RASSF1, CREB1, GSK3A, FOXO4, ERCC3, PARP10, NPM1, CDC27, STK3, ZAP70, PRPF19, RNF40, CDC20, RAD18, RBBP8, HORMAD2,
NOS3, RAD52, SRC, MCTS1, E2F1, STT3A, LIG1, SYN1, MCC, APEX1, RPS6KB1, TTC5, SMC3, ATP1A1, CACNA1H, WRN, CAMK2A, CTNNB1, MDM2, PIDD1, CDK2, RAD9A, H2BC15, TP63, TP53,
NABP2, MVP, DPYSL2, POLH, BID, ARAF, CHD4, CBX4, WWC1, EWSR1, PRKAA2, DBF4, AATF, THOC5, LRP1, ING1, FOXO3, CCND1, IRF3, MLKL, SYP, CDC25A, RAD51, KRT8, APLF,
SIAH2, ATF1, CASP2, PPP1CA, UHRF1, AVEN, FANCA, RB1, FANCE, DAG1, MAP2K6, PRKACA, PINK1, PPP1R2, USP28, MDC1, PML, RPS3, ATRIP, TOP1, TAB1, XRCC1, CHEK2, PRKN, USP10,
NBN, APTX, CHUK, MDM4, MET, MAPKAPK2, PMAIP1, ACACB, SETMAR, CASP9, GRIN1, PRKCE, COP1, KMT2A, SP1, TERF2, PRDX1, NHEJ1, ATR, CDKN2A, EPB41, PHF20, SIRT1, NFKB2, DAXX,
HELB, MITF, SMAD1, H3-3A, ZBTB4, DCK, RAD1, ELAVL1, MIP, HSPB1, THRAP3, BAD, MAP2K4, CCDC6, TAOK3, AURKA, BCL2, MAPK14, RAF1, DCLRE1C, XRCC3, MAPK3, SFN, ATG5, PLK1,
TDP1, SMARCC2, TERF1, STAT3, H3C1, VIM, TTK, EGFR, ERCC6, TICRR, ABL1, H2AX, INSR, ESR1, STK11, CBX1, PPP1R1B, PNKP, YWHAZ, TP53BP1, NOS1, BRIP1, CDKN2D, ACLY, RNF20,
PTEN, REV3L, CLSPN, NSD2, MEN1, H1-2, XRCC6, FOXO1, EP300, HSPB6, TOP2A, ACACA, PPM1G, RELA, VCP, FUS, MAPK9, CDKN1B, ZNHIT1, TAOK1, HORMAD1, BCLAF1, ZNF420, BRCA2, CDK1,
BARD1, RIPK3, MARS1, PPP2R5D, FOXM1, MUC1, ORC1, MAP2K1, NEK11, TSC2, PTK2, CDC25C, SIRT2, JUN, BUB1, EYA3, NFKBIA, POLR2A, GTSE1, MAD2L1, CDK5, CHEK1, XPA, CENPA, CDC25B,
CYCS, SMARCAL1, ATF4, SHC1, FEN1, CEP164, MCM2, COPS6, YWHAB, FHIT, PRKCB, TRIM28, HTT, GRIN2B, DAPK1, MYC, JAK1, PKMYT1, VDAC1, MRE11, VAMP2, PRKDC, TP73, EIF2S1, TWIST1,
LCK, HMGB1, MYOD1, H3-3B, MAP3K7, PPP2R5C, MAPK1, CRKL, NFAT5, CDKN1C, HIF1A, CFL1, FANCD2, KAT5, SPTA1, DYRK2, DDIT3, UGT2B7, NFKB1, ATF2, WEE1, RAG2, H2AC13, BLM, MAP3K5,
ERRFI1, PARN, MT-CO2, MAPK8, MAPT, STAT1, BAZ1B, GSK3B, PDX1, BCL2L1, AKT1, MCM3, PCNA, USP1, HNRNPU, MAP3K20, YAP1, ORC2, NKX3-1, TLK1, NPHS1, FBXO31, NFE2L2, NCF1, RRM2,
UIMC1, BRCA1, RPS6, KHSRP, ERBB2, AICDA, ATM, RAD17, RRM2B, PRKAA1, HERC2, IRS1, GRIN2A, SIAH1, EEF2, CRYAB, VRK1, FLT3
